Set: Golgi to plasma membrane transport (GO:0006893)
Species: Danio rerio
Database: FishEnrichr library GO Biological Process GeneRIF Predicted zscore
Set type: genes predicted for the term from their co-expression with genes already linked to it

Genes (80):
ippk, tp63, met, tshz1, jupa, slc34a2a, gfi1ab, wnt9a, grhl1, ano1a, cdh1, myo1ea, spns1, jag2b, septin9a, plxnb2a.1, erbb3b, tm4sf5, cldnb, anln, kremen1, rb1, prpf8, cxadr, tfap2c,
pals1a, lum, epcam, osbpl2b, nox1, mthfd1b, myh9a, cyp3a65, kita, erbb3a, llgl2, p2rx4a, erbb2, aqp3a, tm4sf4, asah2, chd8, cavin1b, cav1, dlx3b, tp53bp2a, stat3, fgfr1a, kitlga, piezo1,
tsc2, mmp11b, ush1c, rab8a, jag1b, klf4, cd36, fabp2, myo1b, dyrk2, itpr3, col12a1b, ctnna1, cd2ap, pard6gb, net1, vclb, ptgdsb.1, prdm5, micall2b, slc26a2, creb3l2, lnx2b, scn1ba, hmgcs1,
prex1, lmo7b, gba2, furina, tjp3
